Gene list: HCT8
Species: Homo sapiens
Database: Harmonizome dataset CCLE Cell Line Gene Expression Profiles
Set type: cell line
Association: gene-cell line associations by differential expression of gene across cell lines
Measurement: gene expression by microarray

High expression (161):
SEMA3G, HSPA8, IFT25, ABCA2, CLOCK, ALPI, GSR, ARHGAP27P1, ONECUT3, GPR3, TNS4, HOXB8, YWHAE, TMEM52, GABRD, PELP1, FAT1, RAB11B, CTXN1, NFIA, ADPRHL1, PSAPL1, CARM1, IGFL2, IPO4,
SLC25A15, IFT88, TUBB4B, IRF2BP1, MORC4, HOXB7, ADGRB2, DCAKD, SCAMP4, LMNB2, ZNRF3, EIF5A, KRT71, EREG, SATB2, CAMSAP3, METTL15, CTNNB1, AXIN2, MICU2, SLC25A22, ANKS6, ARMC7, LINC00028, CTDSPL,
MZT1, UFM1, MLLT3, GRIK4, HOXB-AS3, IL33, KHSRP, UGDH, SLC71A2, TREML3P, NEMP2, ZNF787, SORBS3, PRDX3, LINC00311, SLC9D1, LINC00226, SLC6A20, TUBA1C, GSTM4, TNNC1, RASSF3, LOC284379, PTMS, TUBA1B,
HOXB3, DBNDD1, TRIM28, RASGEF1C, CFAP107, H2AX, SAC3D1, CALM1, KCNV1, GAL, CPN2, DESI2, ENTPD2, EFCAB14, SSTR4, EBF4, NQO1, COPS7B, FBXO30, RNF19B, ABCB1, CLN6, UBE2NL, PLAAT5, SOCS2,
LOC100506730, PPDPF, SMYD5, CDH24, EPHX1, RBM15B, PTGES3, SLC38A10, PCNX3, GNPNAT1, USP25, MCMDC2, SET, CCL25, MT1G, C16orf46, PAK6, SMIM11, DUSP18, TOGARAM2, SETD1A, FGFRL1, APOH, RPS6KA4, C4BPB,
RASL10B, SLC22A11, MAOB, SEMA6B, BAP1, ALDH3A1, PA2G4, ME1, CAD, VAC14, XTBD1, TEX55, PPP2R2A, CDX2, QNG1, CCDC51, SLC6A6, HSD3B1, CALR, SLC16A1, PITX2, BTNL2, ABHD13, USP45, PANX2,
PNLIPRP2, LOC100507562, GPR180, NCLN, SMARCD1, GALNT6, ADISSP, STX3, SAMD1, MRPL2, CFAP47

Low expression (578):
RPGRIP1, PDE3A, TRAV12-2, ATP6V1B1, ELOVL5, LOC100132356, CSF3R, ANKRD26P3, CA14, TPH2, CD1C, MGC16275, CIMAP3, LINC00189, RCVRN, PRMT8, SOS2, TEX11, FIBIN, LINC00330, GSTA1, SAG, PCDHGC4, DMBT1, ASB14,
HEATR5B, NODAL, GSTA3, LOC100507201, BCORP1, LDLRAD4, PPEF2, GCSAM, MED12L, HCLS1, LOC100130872, LINC00472, SLITRK4, FAXDC2, SLCO1B1, SERPINB4, ADCYAP1, JAM2, DPP6, LOC100506675, TIE1, MAP7D3, LINC00293, KBTBD12, PLAC9,
TGM3, OR1I1, LINC02915, B3GALT2, PATE2, EFNB3, MOGAT2, CEACAM4, POM121L2, OR51M1, SPRR4, ZNF625, ADGRF1, TPSAB1, MEP1B, MYF6, IRGC, LINGO2, GARIN5B, ZNF417, CYP1A2, WNK3, CST4, VIP, ARID4A,
SEMA4A, DGKI, B3GNT6, LOC100422737, LSAMP-AS1, FANCD2OS, ADGRB3, PAEP, SGCZ, WDR49, SLC24A3, GIMAP8, P2RX7, ANO4, ADAMTS20, CNR2, TRPM3, PPP1R27, TECTB, BBOX1, NRCAM, SLC25A45, KRTAP2-4, EGFLAM, DTX2P1-UPK3BP1-PMS2P11,
GRAMD2A, LINC00588, CILP, LOC285819, IDI2, TRIM46, HYCC1, STPG4, TMPRSS11E, MTERF1, LOC643201, CYP1B1-AS1, KCNT2, LOC339568, SFRP2, MSH6, PTPRD, PCDHGA9, XIST, NRAD1, FGF14, ECM2, IL31RA, C15orf40, ZNF503-AS1,
ARMH4, FAT3, PCDH9, SHC4, PRSS30P, LPA, ESR2, SYNPO2, AVPR1A, XKR6, HARS2, RPRM, FLJ25758, CLDN16, FAM124A, MLN, TTLL2, ZNF615, DLGAP3, IGLV1-40, IGLV7-43, CLEC4C, RTL8C, LY6G6C, NUDT11,
KLHL24, LY6S-AS1, FBXL4, KCNJ1, SLITRK6, PASD1, C22orf42, ZMAT2, OR5AK4P, NLGN4Y, PARP8, CRCT1, ASIC5, LOC100506895, FGF7, TEX22, VPS13B, FNBP1, FAM181B, TMC2, CLDN17, ANO6, APBB1IP, PDE10A, PZP,
DMRTB1, FSHR, CECR7, DIPK2A, NEB, GPR32, H2BC3, PRMT2, ACE2, ZNF385B, RENBP, MRAP2, SARNP, LBP, LINC00092, LRRTM4, IL40, PDE4C, LRRC7, COL3A1, LOC401324, GPR87, VSTM1, ARHGAP24, HGF,
SCN7A, IL21R, GPR65, MAPK10, NLRP14, CD38, S1PR3, TEPSIN, CXCL10, SYT15, LOC284080, MYO16, GABRB1, PIK3IP1, MYCNOS, TRAJ41, MAP1LC3A, FSTL4, DIO2, DAZL, TRAV21, MTSS1, MYO1H, TPR, GALNT16,
BPIFA1, BDNF-AS, OR2K2, PDCD1LG2, OR8B8, CFHR2, ZNF253, LINC00163, LKAAEAR1, FKBP1B, GOLGA7B, OR8D1, GON4L, CABS1, LUZP4, C3orf70, KEL, SSTR1, FUT6, LOC100129098, ACP4, CNTN5, NR2E1, DRC1, PNMA8A,
NUDT10, NLGN1, SLC4A4, NFATC4, F13B, CD300LB, HDAC9, GPR173, MIOX, ZNF548, ZNF582, MST1, TMEM255A, LOC284578, ZBED6, CD80, MEIS2, TTTY12, ZNF831, LOC100506274, TAC1, WBP2NL, FAM47C, SLC6A15, FOXP2,
B3GALT5-AS1, LRRC19, KRABD3, AURKC, ADARB2-AS1, ZP2, CRCP, IL6, LINC02907, DNAAF1, VN1R5, SEC31A, MAMSTR, FAM13A-AS1, PCDHA6, IL22, HBP1, SLC19A3, APOA2, ZNF350, CAND2, ZIC3, RIMS2, UTS2B, AKAP9,
KPLCE, SIGLECL1, BPESC1, ANKRD12, CD244, POMK, RSPO2, TPSG1, RBMS1, WT1-AS, SYT2, PDZD7, SFMBT2, RNASE3, DIPK1C, HTRA4, C8orf34, MIR4500HG, DCHS2, NPHP3-AS1, ZIM2, OR51B5, TMEM207, GRID1, CYP3A4,
PRDM9, CSF1R, SAMD11, SCUBE3, BOD1L1, TMEM47, S100A7A, ARHGDIG, IRAG1-AS1, LINC00174, SSBP2, SYT6, MIR646HG, PKHD1, RUNDC3A, JMJD1C, OCA2, FYB2, RTP1, MARCHF10, LINC02875, LOC100507480, STH, HOXD3, SDK2,
NMNAT2, FGF12, VNN2, ATP13A4, TM4SF18, KLF8, TTTY11, VWA5B1, LY6G6E, SNHG32, C1orf54, LHFPL4, LOC257396, STON1, DDI1, ZNF529, ATRX, MFSD6L, ZNF396, ZNF302, ZYG11A, KRABD1, ROBO1, LCE1B, CYP3A7,
PROX1, GPC3, ZNF853, ST18, LOC729173, FMNL1, DISP3, DPH3P1, IDO1, DNAAF9, ASCL1, AP5Z1, SPSB4, CLXN, MGC15885, TSHR, LINC00326, NEU3, C10orf55, TMEM167B, PLPPR5, LOC100507351, PICSAR, TSLIG2, MYO15A,
CAV3, SDR9C7, PNLIP, SYNGR1, CBLB, TSSK3, IFNA6, FNDC4, H3C2, FGD5, PCDHB15, SERINC3, DLX5, PCDHB5, SF3B1, KRT32, ADGRG2, ZNF347, MCTP1, CST2, DYNC1H1, CMTM5, CHRM4, AAR2, LOC284395,
SYN2, ALK, CSRNP3, SLC26A7, FAM50B, CACNB4, S1PR1, CAHM, TREM2, C14orf132, EYA1, TRPA1, EPHA3, RNF133, KLHL14, ECHDC3, KLK12, MCF2, EFHC2, NDUFS5, RAB33A, MAGEE1, RFPL3, PCDHB1, LOC100271832,
AGXT2, EDIL3, SALL4, BTLA, SMOC2, THBD, GPR6, GCK, OPALIN, PCARE, CR1, PRDM13, BEX1, GAD2, UGT3A1, KRT77, SOX5, RIPOR3, SLC39A2, MGP, ERC2, RPS4Y1, CRHBP, LRRC3B, LINC00305,
AHSP, CSF2RB, TLR4, PAX3, NEGR1, FOLH1, LOC100506725, SERPINB12, LOC100652824, HTR2B, SUCNR1, PXDNL, PMCH, NUTM1, WNT16, TXNL4B, SLC6A14, DHRS9, PDZRN4, PDE5A, AGRP, LRRC43, ISLR, CLDN18, RET,
FAIM2, CFAP276, BPIFA4P, KRTAP8-1, FIGN, ALB, LAMA2, TRIM48, TMEM100, OTUD7A, COL11A1, FREM3, ZFYVE1, ZNF835, SERPINA9, RARB, IMPG2, LMAN1L, KRTAP17-1, SLC6A5, CNTFR, ARHGEF25, LOC339166, BMP6, GUCY2F,
TDRD5, FREM1, OPRK1, AMN, GNE, HTR1F, FITM2, ABCA8, C1orf220, PAQR9, PADI1, INHBC, CER1, TBC1D9, EXO5, AP3B2, ZNF274, UMODL1-AS1, ZNF512B, ZSWIM3, GNA15, TRIM55, DPEP2, KCNA1, YPEL5,
SPATA31D1, ANKRD55, CHST10, COL5A3, GPATCH1, GLT8D2, ZNF134, PTH2, TBX22, CYP2C19, ZNF547, OR12D3, TAGAP, CDC20B, PLPP4, LINC01558, TECTA, TCAM1P, AQP5, CDH19, SOX10, NPAS4, TMEM74, PPARGC1A, LOC148709,
PSG2, MBL2, LOC100130503
